Glutamate Binding, Activation of AMPA Receptors and Synaptic Plasticity
Homo sapiens, Harmonizome dataset Reactome Pathways

Link: http://www.reactome.org/PathwayBrowser/#/R-HSA-399721
Set type: pathway
Association: protein-pathway associations from curated pathways
Measurement: association by literature curation

Genes (30):
AKAP5, AP2A1, AP2A2, AP2B1, AP2M1, AP2S1, CACNG2, CACNG3, CACNG4, CACNG8, CAMK2A, CAMK2B, CAMK2D, CAMK2G, DLG1, DLG4, EPB41L1, GRIA1, GRIA2, GRIA3, GRIA4, GRIP1, GRIP2, MDM2, MYO6,
NSF, PICK1, PRKCA, PRKCB, PRKCG
